Set: 17-alpha-hydroxy-progesterone caproate
Species: Homo sapiens
Database: Harmonizome dataset CTD Gene-Chemical Interactions
Link: http://ctdbase.org/detail.go?type=chem&acc=C020365
Set type: chemical
Association: gene-chemical associations by manual literature curation
Measurement: association by literature curation

Genes (9):
IL6, IL1B, PGR, TNF, LHB, CYP3A4, CYP3A7, FSHB, NR3C1
